regulation of calcium ion transmembrane transport via high voltage-gated calcium channel
Mus musculus, Gene Ontology annotations

Any process that modulates the frequency, rate or extent of generation of calcium ion transmembrane transport via high voltage-gated calcium channel.

Identifier: GO:1902514
Parent terms: is a regulation of calcium ion transmembrane transport
Regulates: regulates calcium ion transmembrane transport via high voltage-gated calcium channel
Child terms with annotated genes: negative regulation of calcium ion transmembrane transport via high voltage-gated calcium channel (5); positive regulation of calcium ion transmembrane transport via high voltage-gated calcium channel (5)
Aspect: biological process
Evidence codes: IBA biological aspect of ancestor; IEA electronic annotation; IMP mutant phenotype; ISO sequence orthology; ISS sequence or structural similarity

Genes annotated directly (8):
- Camk2d (calcium/calmodulin-dependent protein kinase II, delta): involved in, ISO
- Cacng6 (calcium channel, voltage-dependent, gamma subunit 6): involved in, IBA
- Pde4b (phosphodiesterase 4B, cAMP specific): involved in, IMP (occurs in regular ventricular cardiac myocyte; part of negative regulation of relaxation of cardiac muscle; occurs in regular ventricular cardiac myocyte; part of regulation of cardiac muscle cell contraction) PMID:21670503
- Cacng1 (calcium channel, voltage-dependent, gamma subunit 1): involved in, ISS; IBA; ISO
- Nppa (natriuretic peptide type A): involved in, ISO; IEA
- Cacnb1 (calcium channel, voltage-dependent, beta 1 subunit): involved in, ISO
- Cacna2d1 (calcium channel, voltage-dependent, alpha2/delta subunit 1): involved in, IEA; ISO
- Pde4d (phosphodiesterase 4D, cAMP specific): involved in, IMP (occurs in regular ventricular cardiac myocyte; part of negative regulation of relaxation of cardiac muscle; occurs in regular ventricular cardiac myocyte; part of regulation of cardiac muscle cell contraction) PMID:21670503

Further genes annotated to more specific terms (10):
- Ubr3 (ubiquitin protein ligase E3 component n-recognin 3)
- Sestd1 (SEC14 and spectrin domains 1)
- Fbxo11 (F-box protein 11)
- Cacna1d (calcium channel, voltage-dependent, L type, alpha 1D subunit)
- Cacna1c (calcium channel, voltage-dependent, L type, alpha 1C subunit)
- Cacnb2 (calcium channel, voltage-dependent, beta 2 subunit)
- Bin1 (bridging integrator 1)
- G6pdx (glucose-6-phosphate dehydrogenase X-linked)
- Rem1 (rad and gem related GTP binding protein 1)
- G6pd2 (glucose-6-phosphate dehydrogenase 2)
